Organism: Homo sapiens
Source: Harmonizome dataset Achilles Cell Line Gene Essentiality Profiles
Set type: cell line
Association: gene-cell line associations by sensitivity of cell line to gene knockdown
Measurement: relative cell proliferation

Increased fitness (438):
BCR, PA2G4, ACOT12, KRT7, ZC3HAV1, SET, RASGRP3, PPFIA3, PCBP1, ACACB, ZBTB3, PGRMC2, SP1, TWF1, SRRM1, MMP14, MTREX, PLSCR4, RBM39, FZD9, UHMK1, MYL12B, ZNF788P, U2AF1, NR4A3,
RAPGEF4, PAQR6, PSMA2, S100A3, LMBR1, ZNF35, IRX3, UBAP2, SLC5A3, TM9SF3, LRRFIP1, DBNL, RPP38, PRKACG, LZIC, U2AF2, ZBTB25, BCHE, SNRPD2, IFT57, MYL12A, LY75-CD302, H3C8, ARHGDIG, CDKN1C,
NPC2, XRN2, TSLP, RPL23A, KRT4, SLC6A4, LIG3, IL26, RPS25, SOS1, RPS6KL1, EGR2, HNRNPA3P1, DPP4, ATP6V1C2, PIP4K2C, MMP13, FBXW11, SMG6, OR7C2, MRM2, PPP2R3A, ZCCHC9, NUDT7, BMP15,
GSC, EPS15L1, BACH1, ADAMDEC1, SLC25A23, PQBP1, SLC16A9, ZNF141, GMPR, SKA2, DPEP2, TMEM9, CHAF1A, RPS18, RHOJ, RPH3A, OR2T1, TFRC, AGPAT2, DDX21, CTR9, ALDH1B1, ECE1, USP49, PKHD1,
GGT1, IRF2BP1, TUBB8, NEK2, BCL9L, UQCRQ, GGT3P, CASP8, TNIP1, HNRNPA3, LSM3, LARS1, ECHS1, LRSAM1, PTGER1, CCNJ, ZNF623, EPS8, POLR2K, PTPN12, GNPTAB, LRP3, DIAPH2, EDN1, RPS12,
APOO, CCT6A, TXNDC5, PRKAB2, PIK3C2G, RPL31, SOX10, SNRPC, SEC22C, RASA2, ALDH1A3, LSM7, OR7E5P, EEF1A1, SNW1, USP40, MAP3K1, PDPK1, CENPF, HIPK1, PLPP1, CASP5, DDX46, SNRNP27, ABCD3,
CCDC12, VSX2, TBL3, HOXC11, SPTAN1, DNASE2B, POLR2I, CAPN5, USF2, SENP8, RBM25, SNRNP200, RBM17, EGFR, AASDHPPT, HS6ST1, PAF1, MXRA5, UQCRC1, EBNA1BP2, STK17A, LUC7L, LMNA, POC1A, PLSCR2,
DDOST, BCAS2, CYP17A1, ZRANB1, CD99, COL7A1, WBP11, EFNA3, RLF, ADIPOR2, RPL5, GPR155, UBE2J1, COX7B2, GTPBP4, TWIST1, BTF3P11, TBC1D8B, INTS4, SMPD1, SUPT16H, CNOT4, SRSF7, FCRL5, SIRT1,
PCDHGB3, NPC1, SSRP1, ARHGEF1, SIRT3, ALX4, RSPRY1, PRPF8, RSAD1, ADI1, KRT5, ACP6, RPS14, POP5, ST7, PPT2, INTS3, RASA1, CAD, ALDH1A1, RNF13, FIP1L1, LSM4, NEDD8, PDIA6,
ZNF600, HTRA4, IFNA5, CELSR1, AKR1D1, SNRPG, KCTD3, ARHGAP29, AKAP3, ZNF655, WDR54, CSE1L, MYO1A, MLKL, SLC39A12, NUAK1, NRAS, NHLH2, VPS11, GZMH, MID1, WDR33, SRSF2, PRKAR2A, POLE,
USP14, PSMD7, GPR15, PTGR2, MKRN1, DUX3, RPSA, SF3A1, STRADA, MDC1, NCLN, ARCN1, ERI1, PPIH, DIMT1, ACTN4, TRAIP, SLC18B1, NAPA, WFDC12, PPP1R2, TAS2R38, HGS, GPR27, GGTLC1,
DDX18, TNPO1, HLA-DRB3, CUTC, PISD, PRPH2, PCDHB5, ACO2, GALR2, CACNA2D4, COXFA4L2, RAB3A, WDR11, CHI3L2, MCHR1, INHBB, SYTL2, KCNJ2, GMDS, FOXA3, RARS1, PBX1, LUZP4, NDUFA9, LDHB,
OR10R2, TARDBP, CARS1, COMT, CAND1, SLC2A5, H3C1, TPO, GFPT2, UBE2E3, RAD23A, CPQ, NUTF2, ZNF92, ZNF792, PPT2-EGFL8, CAPN12, TLR6, KITLG, LONP1, ONECUT1, PARP1, RPS3, GTF2F1, ABCD2,
CTAGE1, RPSAP9, ITGB3BP, RNPS1, APEX1, HNRNPM, DARS1, KIR2DS4, LHB, CBLL2, NCOA4, MS4A2, EPHA5, PYROXD1, PMPCA, EIF4G1, SYT15, ADGRL2, IRF4, PPM1M, TRHR, RFX1, HS3ST3B1, GATA4, SLC7A2,
IFNGR1, B4GALT7, SMARCE1, ZNF493, CACNA1F, TFCP2L1, CTDSP1, PHB1, MED9, ZFP37, NDUFA8, OLFM1, ATP12A, TAS2R42, CBX7, SSTR1, MED13L, AK2, ATP6V0C, NECAB2, TARBP1, DHX9, ACOX1, PLCB4, GDF2,
KCNJ5-AS1, TADA3, MORC3, ZP3, IRF8, SLITRK4, PHB2, OPN4, HNRNPA0, KPNA3, TCF3, ZNF513, CYP51A1, SMARCB1, TTLL1, POLE2, PFN1, SLC17A2, SRGAP2, MARK3, IL16, BCKDHA, SUB1, RPA2, MCM3,
AGPAT3, AP3S2, PI4KB, PLAU, ACAD9, BCL2L13, RRM2, PARP14, ZNF135, HMGB1, LOXL4, PRSS35, HNF4G, SOCS6, LAD1, OR3A3, ATP5MC3, RPS3A, TFPI, NAPEPLD, ZNF281, RPS4X, DEPP1, FBXW7, FRAT1,
SLC16A7, SMARCA4, NME5, EGFL6, EGFL7, ZNF83, PAQR3, HSPA9, KLF10, TNFAIP8, H3-5, CD3G, PSMD11

Decreased fitness (345):
DNAJC6, PPP1R14C, CRY1, GUCY1A2, INSM1, ICAM5, ABHD13, TBXT, MTNR1B, DDX6, PXK, OSR2, SGPL1, BBOX1, ATP11A, CCL5, SYNRG, TXNDC8, NCOR1, DPP8, HNRNPR, ACYP1, DPYD, G2E3, KYNU,
HDAC10, FBXL5, SP4, CSF1, ERCC6, LILRB1, PNPLA5, USP21, RFX2, DOCK5, USP17L1, WTAP, CAPS2, RANBP9, POU2F2, TICAM2, MAPK13, CASR, DELEC1, CST3, A2ML1, USP17L3, VIM, PKMYT1, HDGFL3,
PCLO, NCOA3, SSX7, KIF13B, CACNG4, MNAT1, DDB2, ZNF211, TM9SF2, CXCL6, FERMT1, IL17RB, C1orf87, IGF2, H2AX, GHSR, TUBB4A, HDAC1, ST13P4, POP1, FPGT, MCTP2, IQGAP2, FPR3, EFCAB11,
SEMA6A, PRMT6, FGF12, AOC2, UGGT1, SHOX2, FUT8, TMED7-TICAM2, PPP1R9A, TBX5, COPS8, GABRQ, ZZEF1, SMPD3, TMLHE, LPGAT1, TMED6, GAB1, PECAM1, COG2, CX3CR1, MAP3K13, LTK, TPTE, CD81,
TAS2R31, OR8G5, EIF2AK1, UGCG, GPR35, FNDC3B, L3MBTL4, HS6ST2, GRIN1, H2AC13, DSTYK, PRG3, EFEMP2, DRP2, AKAP14, ZNF781, VANGL1, MAP2K4, MDFI, DPP9, IL12A, CYP2A6, PPP1R16A, SSX2B, DHFR,
PNPLA6, ITGA3, ENPP5, HTR6, SPI1, ADAMTSL4, ECD, TFAP2E, KCNV1, KCNJ8, CRK, TNS3, HOMER2, MAT1A, COL13A1, ELMO3, DEFB1, UBE2F, ZNF347, AXIN2, ZNF514, H3C7, IL7, GDPD2, EBF1,
RHOT1, CNGA2, CD163, OR13A1, EIF4B, CHI3L1, DPYS, ALKBH7, MMP15, ZNF473, HOXB8, CYP24A1, ABHD2, GPR132, ATP6V0A4, ZNF282, TRPS1, ZNF860, TNP1, SYT11, SIRPA, KCNH3, DEGS2, PTGS2, GPR146,
USP18, DGKB, BMP5, SALL1, PRKDC, OXCT2, AP4S1, ABCA6, MTHFR, LIMD1, KCNJ15, TNFSF11, SLC18A2, PLAGL1, CHD1, SLC16A4, CST4, CHFR, API5, TAMALIN, SLC10A2, PTPN1, F11R, HYAL1, SLC6A8,
GOT2, SNAPC4, GOPC, PRICKLE1, GRAP2, TRPM5, ATOH7, HTR1E, ZNF555, ADCY3, DTNB, OR1N2, LSAMP, RAB11FIP3, ARID1B, FTH1P3, STX17, KDM3A, SLC12A8, RABEP1, VPREB1, CNKSR2, IRS2, CAMK1D, ADHFE1,
CLASP2, RAB28, NINJ1, ADRB2, CD96, SNTB2, ZNF610, SLC35B4, MELK, WDR44, NOS2, ARNT, LIPE, SAP30L, ANOS1, SRPK1, PTH2R, CTSH, HNMT, MAPK1, CENPN, H2BC11, MAN1A1, RAPGEF1, RGS9,
IKBKB, CRMP1, EGLN2, GPR107, APOBEC3H, TSHZ3, INPP5A, RHOG, SLC16A6, FBH1, ARAP3, PDE7B, AP1S2, TRPM6, ABHD11, INSR, UBQLN4, RNPEP, TUSC3, ESCO1, OSTM1, OR1E1, SAG, DLX1, MAP3K21,
RHO, PCSK9, PREX1, PARP6, TGFBR3, BMP3, USP17L4, CLEC4D, MEST, CD47, FAM13A, ADAMTS10, YEATS4, VILL, KRT12, POLDIP3, ENTPD5, PLD2, ABHD14A, RHOV, PDCD4, CTNNB1, ARHGAP39, SSX2, ZFYVE9,
SLC15A4, SSX6P, GK5, ORM2, POLN, INMT, NR2E1, DSCAM, SPARC, P2RX7, INS-IGF2, KLF6, MYL7, H1-8, SSX3, ALG8, OAT, MDH1, ITGAV, DNAJC12, PGD, H2AC16, RAB23, AUP1, PLXNC1,
HUNK, APOH, ZNF747, ABCC8, LOC93432, UROD, CALM2, TRPM4, OR4D1, IMPA2, RBP4, PPRC1, DTX1, JMJD1C, ZNF275, MYBL1, SLC30A7, PLPP4, PCDHB10, NME7

Gene set: KP2
Human pancreatic cancer cell line of primary pancreatic origin. (BRENDA Tissue and Enzyme Source Ontology, BTO_0003550)
